# ZNF616 (zinc finger protein 616)

Organism: Homo sapiens
Source: ChEA3, ARCHS4 co-expression library
Content: the 300 genes whose expression follows the factor's most closely across public RNA-seq samples

Co-expressed genes (300):
CCDC122, MRPL42, ORC4, ZNF793, ZNF713, ZBTB8B, LRIG2, FAM221A, MINK1, PPP1R9B, TLE5, ZNF506, CA5A, NPFFR1, ZNF850, SZRD1, NUCB1, ZNF431, RAB5C, NANOG, PCDHA4, HCAR1, ZBTB8A, TMEM169, SET,
CCDC90B, GEMIN6, SDF4, ACBD7, TMEM259, CHMP4B, TYW5, GLB1L3, UPF1, ZNF891, SLC35E3, MOGS, ARHGDIA, EIF4E, PPP6R1, PTGR2, OLA1P3, MCF2L2, RAB1B, APH1A, PCDH11Y, HERC2P8, HERC2P5, ISLR2, FAM227A,
NELFB, KIR3DX1, TAOK2, ATXN7L3, ZNF556, GRINA, CIC, PLEKHM2, SBF1, CAPNS1, ZNF382, WNK3, RAB35, IRAK1BP1, IZUMO2, ZNF826P, ZFP42, MGAT4C, ZNF829, ZNF665, CCDC169, DNAJC5, INTS1, MRPS17P1, U2AF2,
TCF23, AKT1, ZNF674, COX18, CENPB, XRCC2, ZNF426, PSPN, ZNF774, GNB1, INPPL1, ANAPC2, PCDHA9, SPC25, MGAT4B, PRKCSH, FGF13, ZNF675, LINC02210, TMEM266, ISY1-RAB43, FBRS, LRRC49, ZNF554, PPP1R12C,
TSLIG3C, BNIP3P37, HTN1, GANAB, SPATA6L, GJC1, RPS6KA4, EHBP1L1, OR7E94P, OR7D2, ZNF320, MTFMT, MGAT4EP, ZNF626, PRKACA, ZNF677, TMEM212, MAP7D1, DVL1, ARF3, MPV17L, ZNF8, BAG6, SUN2, ACADVL,
MYH9, FLII, OGFR, ERF, CTDNEP1, GTF2IRD2, SBNO2, WDR1, CLPTM1, SLC25A16, SNRNP70, CLUH, DNAL1, TLCD2, ZDHHC15, DLEU1, USP44, LDHAL6CP, LHFPL5, CXADR, CFAP69, EFCAB6, FAM120A, ATP1A1, PKD1L2,
GNB2, ANXA11, NFE2L1, DNAJB2, XPNPEP3, FAM228B, PNPLA6, NMNAT1, PCBP2P1, PTPA, ZMIZ2, ZNF814, ZBTB7B, GNAI2, INTU, SCAF1, GRK2, PRRC2A, P4HB, RO60, CCDC150, TRAF7, LMF2, ZBTB3, LRRC57,
ZNF788P, CEACAM22P, ADAMTSL3, CYSLTR1, ANXA6, AP4S1, XKR9, PPP5D1P, LENG8, TPH2, OR4A14P, ESRRA, CRIPTO3, PCNX3, NEURL4, PDE4C, TFE3, DNM2, CSNK1G2, LASP1, KIF6, ASB3, L1TD1, PAAF1, ACTN4,
ZNF100, HYKK, CFAP92, LRP10, INO80E, GTF2H2, INF2, SLC9A4, PCDHGA6, SEC61A1, CSK, WDTC1, ATP1A4, PRPF19, SEPTIN9, TCEANC2, RNFT2, IRAK1, ZNF519, NOP9, RPS6KA5, ZSCAN30, FOXL2NB, ZNF90, CLCN7,
HNRNPUL2-BSCL2, PCDHB1, ZNF716, LAMP1, MIPOL1, REXO1, ABHD17A, TLN1, TRIM73, TERF1, ZNF70, MORN3, ZNF445, ZNF766, MAPKAPK2, RAPGEF1, TMEM67, GRAMD4P3, PLXNB2, SPATS2, RPAP2, CNKSR3, ZNF785, KCTD19, CHPF2,
GVQW1, EFCAB11, PRR19, SSBP2, ZNF350, ZNF43, ZFP14, ZNF490, AAMDC, ELF4, ZDHHC5, PSMD10, ZNF605, ACOT11, ZKSCAN3, ZNF567, LYRM4, VMA21, SLC4A2, FAM168B, BTBD2, HDAC2, ZNF562, ZNF195, CBFA2T2,
EFHD2, P2RX5-TAX1BP3, HNRNPL, ZNF587, ZNF383, TBC1D9B, KLF13, CATSPERG, HELLS, TSLIG1, SINHCAF, AASS, ZNF738, TMEM192, POLN, TRIM25, TMEM68, ATN1, PIEZO1, ZNF26, PIAS2, ZNF273, CCNB3P1, TFAP4, ZNF124
